# SOHLH1 (spermatogenesis and oogenesis specific basic helix-loop-helix 1)

Organism: Homo sapiens
Source: ChEA3 tissue library, brain
Content: genes co-expressed with the factor in samples of this tissue

Co-expressed genes (300):
CCK, KRT17P1, EPHB6, PNMA3, CORO6, NEUROD2, NPM2, CABP1, CACNG8, KCNH3, TCEAL6, KCNT1, HRH2, OLFM1, COX7A1, SLC30A3, CRACDL, TCEAL5, SYCE1, ANKRD24, TCEAL2, PRRG3, EXTL1, RBFOX1, CYP46A1,
CAMK2B, PNCK, VWA5B2, ATP2B3, NOXA1, KCNJ3, NRGN, SULT4A1, TESPA1, SLC6A7, LMO4, NPM1P40, PGM5P2, ANKRD20A1, SNPH, LGI4, CELF4, CACNA1A, MT-ND3, CAMK2N1, STX1A, NGEF, PNMA8B, ANKRD20A2P, MAFF,
TMEM130, CAMKK1, PRKAR1B, SRRM3, ANKRD26P3, DPP6, YPEL3, SYT7, NTM, SNX32, PTK2B, ERICH3, DGKZ, CPNE5, CNNM1, RASL10A, SYN1, PDE2A, VIPR1, ITPKA, FAM153A, CA11, RUNDC3A, KCNJ4, UNC5A,
DMTN, TMEM59L, RPH3A, CHD5, SPTBN4, CHST1, GRIN1, EIF4E1B, CKMT1B, TNK2, KCNS1, GPM6A, SYT5, CPLX1, CACNA1I, SYP, SIRPA, CACNG3, PSD, CHRM1, CHGA, GALNT9, KCNAB2, AHI1, KNDC1,
RAP1GAP, SLC17A7, NEURL1, CEND1, ADAP1, ADGRB1, RNF112, KIFC2, CELF5, MAP7D2, FAM153B, MAPK11, TMEM179, YJEFN3, BTBD8, GABBR2, C2orf72, MT3, HAPLN4, RP5-1187M17.10, FBXL16, MAP7, SH2D5, PRNP, AIFM3,
SYNPO, SNCB, CHN1, ASPNAT, KIAA0930, TPPP, JPH3, DRC11, PPP2R2C, ARHGEF4, DPP7, TAMALIN, SCN1B, LYNX1, CDK5R2, ASPHD1, PDGFA, NPTN, ITPK1, ADAM11, NCDN, DLGAP2, CPNE9, JPH4, LRTM2,
RAPGEFL1, DNM1, FBXO44, CX3CL1, ITSN2, AGAP3, TOLLIP, PKD2L1, PRRT1, NRN1, VSTM2B, RASGEF1A, TUBA4A, IQSEC2, ATP2B2, UBXN6, GMFB, PTPN5, DMAC1P1, BAIAP2, ABCC8, ST6GALNAC6, LY6H, TSPYL2, COBL,
CAMK1D, SHISA7, RAB26, NBL1, VAMP2, SCAMP5, PHYHIP, RNF208, KCNJ9, ARHGDIG, OGDHL, GOLGA7B, SYN2, DLGAP3, GNAO1, PACSIN1, RASGRF1, TTC9B, ABLIM2, MGAT5B, RGS11, LMTK3, BAP1, ZNF365, CALY,
KCNIP2, N4BP2L1, THY1, CAMK2A, CLEC2L, BRINP2, DNAJB2, BEGAIN, SRCIN1, SEPTIN5, PEBP1, ICAM5, S100A1, SLC22A17, MAP3K10, KCNIP3, BRSK1, B4GAT1, SEC14L5, CKMT1A, SLC12A5, CTXN1, IQSEC1, YPEL4, FAIM2,
TSPOAP1, MGLL, LGI3, CACNB1, PITPNM3, GABRD, GPR162, CXCL14, ABHD8, ABTB1, CCPG1, B3GAT1, ZBTB7A, VSNL1, PRKCG, HAGHL, CTSF, FXYD1, KCNK1, MROH1, ROGDI, DDN, AP3B2, TMEM151A, HPCA,
PDZD4, NGB, RBFOX3, PALM, SYT1, ADORA1, CAMK2G, NPDC1, RHBDL1, ZFYVE28, FAM163B, CBX7, WBP2, FGF23, PIANP, CCDC144BP, NPTXR, SHTN1, HCN2, HR, KRT222, KCNJ2, GABRG2, STXBP1, C1orf115,
DIRAS1, ZNF385B, NR1D1, SPRYD3, PPFIA2, MLXIPL, KCNF1, ZBTB4, ZDHHC11B, KCNB1, SLC8A2, SERPINI1, PHF24, HTR2A, GP1BB, YWHAH, JAKMIP3, BEX5, TNFSF12, CCDC144A, PANX2, ATP6V0A1, SLC25A23, IPCEF1, SLC60A1
